Organism: Canis lupus familiaris
Source: Gene Ontology annotations
Aspect: molecular function
Evidence codes: IBA biological aspect of ancestor; IEA electronic annotation

Genes annotated directly (3):
- ENO4 (enolase 4): enables, IEA; IBA
- A0A8I3N1E7: enables, IEA; IBA
- A0A8I3RUK5: enables, IEA; IBA

Genes annotated directly: enables, IEA (4):
- A0A8I3Q7R7
- ENO2 (enolase 2)
- ENO1 (enolase 1)
- ENO3 (enolase 3)

GO term: phosphopyruvate hydratase activity
Catalysis of the reaction: 2-phospho-D-glycerate = phosphoenolpyruvate + H2O.
Identifier: GO:0004634
Synonyms: 2-phospho-D-glycerate-hydrolase activity
Parent terms: is a hydro-lyase activity
